Organism: Danio rerio
Source: Gene Ontology annotations
Aspect: molecular function
Evidence codes: IBA biological aspect of ancestor

Genes annotated directly (1):
- pelo (pelota mRNA surveillance and ribosome rescue factor): enables, IBA

GO term: stalled ribosome sensor activity
A molecule that recognizes stalled ribosomes and initiates a signaling response.
Identifier: GO:0170011
Parent terms: is a molecular sensor activity
